ZNF322 (zinc finger protein 322)
Homo sapiens, ChEA3 tissue library, liver

Content: genes co-expressed with the factor in samples of this tissue

Co-expressed genes (300):
ZNF518A PARG CSNK1G1 SLC30A5 OR2C3 RP11-27I1.4 ZFP90 SMURF2P1 HAPSTR1 STRIP1 PARGP1 SCAMP1 RP11-266K4.1 RP11-1280N14.3 AC092835.2 PPP1R2 RAB40A FAM91A1 RP11-885B4.2 PRIM2 RP11-23J9.6 RP11-23J9.7 SEC22B LA16C-306E5.2 YTHDF3
AC023908.1 ULK4P2 RP11-508N22.9 DEFB109D RP11-611O2.3 PKD1L3 H3-7 AC010642.2 H3P4 SVIL2P VPS11 CTD-2666L21.1 PFN1P6 BMS1P2 ZNF705EP PCBP2P1 AC010547.9 AC007389.1 RP11-343C2.9 RP11-307N16.6 RP11-100G15.12 ST3GAL1P1 RP4-614O4.11 ZNRF2P2 RPS21P4
BMS1P4 RBBP4P2 CSNK2A3 HSFY2 FGF10 ST13P5 XX-FW81066F1.2 AC005779.2 RP11-369J21.13 RP11-403I13.4 RP11-295H24.3 LRRC37BP1 SCGB1A1 CTD-2547E10.6 MIPEPP3 BMS1P21 ENPP7P4 AC092798.2 RP13-210D15.4 RP11-84A14.6 CCDC150P1 HNRNPA1P62 AC018804.6 AC007228.8 CCDC179
TEX12 FBP2 SPINK7 HCG22 CTD-2313N18.7 FAM25A RP11-322E11.6 RP5-937E21.8 AC213203.1 RP11-382B18.5 GLUD1P6 PSMB3P2 RP3-465N24.5 OR5AK2 RP11-128B16.5 FAM238A C3orf80 API5P2 UBE2L2 CH17-478G19.2 RPSAP41 TRIM26BP BMS1P7 RP11-343C2.7 PSPC1P1
PPP1R2P2 RP11-453E17.3 RP11-157L3.6 RP11-741G21.1 MUC22 CCPG1 RP11-342A23.1 AC243587.1 HMGN2P5 OFD1P6Y IDI2 BP-2171C21.2 PDXDC1 CHRNB2 LRRC77P RP11-274B21.13 RP11-1036E20.7 RP11-73B2.6 GPR79P RP11-303G3.6 SUGT1P1 MED28P7 RP11-407P15.1 DCP1A CLCA4
PGBD4P3 HNRNPA1P7 RPL23AP34 IMPA1P1 RP11-69H7.2 CLDN34 ATE1OSP RP11-77K12.5 AL365273.1 RP11-1221G12.2 PCBP2 FADS2B RP11-403I13.9 EEF1DP2 HSD3BP5 RP11-15H20.8 ALX3 RP11-15B24.3 PFN1P3 C5orf67 ASB15 FAM91A3P CCL27 RCN1 PDZK1P1
TSSK1B HMGB3P20 RP11-727A23.1 RP11-123K3.4 ZP3RP RP11-478C6.2 CEP164P1 RPL13P6 ZNF705A FAM238B RP11-98L12.2 AP002884.2 SMG1P6 CTD-2285G11.1 RP3-511B24.5 C1QTNF9B MRPL35P3 NUS1P2 RPL23AP51 AC144568.4 RP11-50E11.2 RP11-10G12.2 CALML3 GLUD1P3 AC018735.1
RP11-475I24.9 HNRNPCP2 MYLK4 GNRHR TSSK2 CA5B RP11-25H11.1 ANKRD7 ANTXRLP1 PTCHD3P1 CSPG4P11 LRTM3 RP11-848G14.2 CLCP1 OR2A1 RP11-55J15.2 OR6M3P ESRRAP2 RP11-346J10.2 GCSHP3 AC000095.12 RP11-697N18.3 SLC6A21P FAM25BP RP11-505K9.4
RP11-212P7.1 ADAM20P1 AC025263.3 LMAN1L RP11-795F19.5 DEFB109A AC130709.1 GLUD1P2 RP11-605P22.1 SIGLEC22P BMS1P3 RP11-236F9.2 CTD-2207L17.1 RP11-553K23.2 ADRB3 CRNN ANKRD18EP AF011889.5 RAB28P5 CASP8AP2 RP11-206L10.8 CTC-490E21.12 AC073135.8 CICP6 IFT70B
RP11-643G16.4 SPTLC1P1 GJA9 CERS6 AC093724.2 GS1-259H13.13 SEPTIN14P19 OR5BK1P ULK4P1 CFAP99 AC004381.8 RNF2P1 RP11-143H17.1 EAF1 DUXAP8 DYNLRB2 RP11-248C1.3 GOLGA8M RP11-464D20.2 DEFB109B EIF2AK3 LINC03124 RP11-141C7.5 RP11-214K3.25 PGA5
HMGN2P28 ZFP92 OR5BT1P HMGN2P38 RP5-1065J22.4 CTC-312O10.2 BEND3P3 ADAD2 FXYD6-FXYD2 COX7BP2 CHFR RP3-454G6.2 DFFBP1 RP11-702H23.2 ZBTB45P1 WASHC2FP IFITM4P FAM90A26 OR6E1P TMEM200C RP11-330M2.4 OR5AK1P PFN1P4 SAA2-SAA4 DPPA2P3
RP11-58C22.1 AC016582.2 PDE4DIPP4 RIOX1 LINC00674 RPL23AP87 TRGV1 RP11-723O4.3 RP11-262H14.11 RP11-727A23.8 SEPTIN7P6 KRT78 CHSY3 MT1CP SFTA3 RSU1P3 GPN1 ANKRD20A17P RP11-104G3.2 HMGN2P27 ZNF267 PPP1R2B KIAA0040 FDPSP7 OAZ3
